Organism: Homo sapiens
Source: DisGeNET, curated associations
Class: Sign or Symptom

Associated genes (9):
- ACHE (acetylcholinesterase (Yt blood group)): score 0.30; CTD; 1 papers
- ADORA2A (adenosine A2a receptor): score 0.30; CTD; 1 papers
- ADRB2 (adrenoceptor beta 2): score 0.30; CTD; 4 papers
- ATP7A (ATPase copper transporting alpha): score 0.30; CTD; 1 papers
- CHRM4 (cholinergic receptor muscarinic 4): score 0.30; CTD; 1 papers
- CYP2D6 (cytochrome P450 family 2 subfamily D member 6 (gene/pseudogene)): score 0.30; CTD; 1 papers
- HTR1A (5-hydroxytryptamine receptor 1A): score 0.30; CTD; 1 papers
- SCN8A (sodium voltage-gated channel alpha subunit 8): score 0.30; CTD; 1 papers
- TRH (thyrotropin releasing hormone): score 0.30; CTD; 2 papers

Disease: Darkness Tremor
UMLS: C0234381
